Organism: Homo sapiens
Source: Enrichr library Virus-Host PPI P-HIPSTer 2020
Set type: human proteins that interact, or are predicted to interact, with a virus or viral protein
Resource: http://phipster.org/

Genes (30):
- YWHAE (tyrosine 3-monooxygenase/tryptophan 5-monooxygenase activation protein epsilon)
- SRPK2 (SRSF protein kinase 2)
- VCAM1 (vascular cell adhesion molecule 1)
- YWHAG (tyrosine 3-monooxygenase/tryptophan 5-monooxygenase activation protein gamma)
- PFAS (phosphoribosylformylglycinamidine synthase)
- FASLG (Fas ligand)
- SRC (SRC proto-oncogene, non-receptor tyrosine kinase)
- YWHAH (tyrosine 3-monooxygenase/tryptophan 5-monooxygenase activation protein eta)
- ATM (ATM serine/threonine kinase)
- YWHAZ (tyrosine 3-monooxygenase/tryptophan 5-monooxygenase activation protein zeta)
- BAG3 (BAG cochaperone 3)
- FN1 (fibronectin 1)
- YWHAB (tyrosine 3-monooxygenase/tryptophan 5-monooxygenase activation protein beta)
- SFN (stratifin)
- CDK2 (cyclin dependent kinase 2)
- CSNK2A1 (casein kinase 2 alpha 1)
- BRCA1 (BRCA1 DNA repair associated)
- YWHAQ (tyrosine 3-monooxygenase/tryptophan 5-monooxygenase activation protein theta)
- STAT3 (signal transducer and activator of transcription 3)
- CD55 (CD55 molecule (Cromer blood group))
- CD8A (CD8 subunit alpha)
- NPM1 (nucleophosmin 1)
- ICAM1 (intercellular adhesion molecule 1)
- SUMO2 (small ubiquitin like modifier 2)
- TRIB3 (tribbles pseudokinase 3)
- VARS1 (valyl-tRNA synthetase 1)
- GSK3B (glycogen synthase kinase 3 beta)
- EP300 (EP300 lysine acetyltransferase)
- GRB2 (growth factor receptor bound protein 2)
- STAT1 (signal transducer and activator of transcription 1)

Gene set: Human rhinovirus A45 1D
